Organism: Homo sapiens
Source: miEAA, NPInter mature

microRNAs (5):
- hsa-miR-137-3p
- hsa-miR-1915-3p
- hsa-miR-491-3p
- hsa-miR-920
- hsa-miR-181a-2-3p

microRNA set: PTGES2
